Organism: Homo sapiens
Source: Enrichr library Jensen DISEASES
Set type: genes associated with a disease
Resource: http://diseases.jensenlab.org/

Genes (11):
BTD, CGA, E7EVH7, KRT37, MPZL3, PNN, SETBP1, SHBG, SLCO2A1, SPRR2D, ZNF750

Gene list: Seborrheic dermatitis
